cell-cell junction organization
Drosophila melanogaster, Gene Ontology annotations

A process that is carried out at the cellular level which results in the assembly, arrangement of constituent parts, or disassembly of a cell-cell junction. A cell-cell junction is a specialized region of connection between two cells.

Identifier: GO:0045216
Synonyms: cell-cell junction assembly and maintenance; cell-cell junction organisation; intercellular junction assembly and maintenance
Parent terms: is a cell junction organization
Child terms with annotated genes: cell-cell junction assembly (64); adherens junction organization (32); cell-cell junction maintenance (10); tight junction organization (41)
Aspect: biological process
Evidence codes: IBA biological aspect of ancestor; IEA electronic annotation; IMP mutant phenotype; TAS traceable author statement

Genes annotated directly (7):
- Mmp2 (Matrix metalloproteinase 2): involved in, IMP PMID:25520167
- Nrx-IV (Neurexin IV): involved in, TAS PMID:12147138
- cora (coracle): involved in, TAS PMID:12147138
- stck (steamer duck): involved in, IBA
- pyd (polychaetoid): involved in, IBA
- Mmp1 (Matrix metalloproteinase 1): involved in, IMP PMID:25520167
- CG42748 (uncharacterized protein): involved in, IEA; IBA

Further genes annotated to more specific terms (73):
- alpha-Cat (alpha Catenin)
- Amph (Amphiphysin)
- aPKC (atypical protein kinase C)
- arm (armadillo)
- Atpalpha (Na pump alpha subunit)
- awd (abnormal wing discs)
- bark (bark beetle)
- baz (bazooka)
- bou (boudin)
- btsz (bitesize)
- CG15312 (uncharacterized protein)
- CG15449 (uncharacterized protein)
- CG44325 (uncharacterized protein)
- CG9628 (uncharacterized protein)
- cindr (CIN85 and CD2AP related)
- cno (canoe)
- cold (coiled)
- Cont (Contactin)
- crb (crumbs)
- crim (crimpled)
- crok (crooked)
- Csk (C-terminal Src kinase)
- dlg1 (discs large 1)
- Galphai (G protein alpha subunit i)
- Galphao (G protein alpha subunit o)
- GckIII (Germinal centre kinase III)
- Gli (Gliotactin)
- hoka (hoka)
- jar (jaguar)
- kirre (kin of irre)
- Klf15 (Kruppel-like factor 15)
- kst (karst)
- kune (kune-kune)
- l(2)gl (lethal (2) giant larvae)
- Lac (Lachesin)
- loco (locomotion defects)
- M6 (M6)
- Magi (magi)
- Mcr (Macroglobulin complement-related)
- mesh (mesh)
- moody (moody)
- Nrg (Neuroglian)
- nrv2 (nervana 2)
- nullo (nullo)
- p120ctn (p120 catenin)
- Pak (p21-activated kinase)
- par-6 (par-6)
- pasi1 (pasiflora 1)
- pasi2 (pasiflora 2)
- Patj (patj)
- pck (pickel)
- PDZ-GEF (PDZ domain-containing guanine nucleotide exchange factor)
- Rab11 (Rab11)
- Rap1 (Rap1 GTPase)
- Rho1 (Rho1)
- scramb1 (scramblase 1)
- scrib (scribble)
- sdt (stardust)
- shakB (shaking B)
- shg (shotgun)
- shi (shibire)
- sinu (sinuous)
- sns (sticks and stones)
- Src42A (Src oncogene at 42A)
- Src64B (Src oncogene at 64B)
- Ssk (Snakeskin)
- Tbcd (Tubulin-binding cofactor D)
- Traf4 (TNF-receptor-associated factor 4)
- Tsf2 (Transferrin 2)
- Tsp2A (Tetraspanin 2A)
- vari (varicose)
- wol (wollknaeuel)
- wun (wunen)
